Brain_Ruano08_7genes
Homo sapiens, GeneSigDB

TABLE 4. Identification of Prognosis-related Genes Included in the Phosphatidylinositol-3-kinase Cluster also showing Univariate Cox regression analysis. Only genes with a false discovery rate  0.15 are shown. Genes are ordered by adjusted P values showing the HRs with their associated 95% CI.

Tissue: Brain
Study organism: Human
Platform: Custom cDNA Array
Source paper: PMID 18260157, Table41

Genes (7):
- BAD (BCL2 associated agonist of cell death)
- BAX (BCL2 associated X, apoptosis regulator)
- MAP3K11 (mitogen-activated protein kinase kinase kinase 11)
- MAP3K8 (mitogen-activated protein kinase kinase kinase 8)
- MYO18A (myosin XVIIIA)
- PIK3CD (phosphatidylinositol-4,5-bisphosphate 3-kinase catalytic subunit delta)
- RPS6KB2 (ribosomal protein S6 kinase B2)
